TFEC (transcription factor EC)
Homo sapiens, ChEA3 tissue library, prostate

Content: genes co-expressed with the factor in samples of this tissue

Co-expressed genes (300):
PIK3CG, FGL2, RP11-521C10.1, HCLS1, GIMAP4, CLEC5A, GIMAP8, MYCT1, IKZF1, PTPRC, AOAH, PKD1L1, CYTIP, CD36, FYB1, SLA, MARCO, GNG11, ADAMDEC1, NME8, AIF1, WIPF1, GAPT, GIMAP7, LCP2,
TPT1P4, FHL5, VAMP5, TRIM50, TAGAP, TLR8, DOK2, GIMAP5, RP3-382I10.7, LEP, PLEK, MARCHF1, TLR1, CYBB, HK3, DPY19L1P1, TXLNB, GPRIN3, TREML2, AC008592.3, GPSM3, THEMIS, CCR2, RP11-490G8.1, GAPDHP42,
P2RY13, TMEM71, VCAN, DOCK2, MEOX2, TREM1, PRPH2, CLDN22, LRRC70, LST1, IRF4, MEF2C, CALHM5, ITGA4, AC005682.6, GIMAP6, AC011380.8, LRRC17, OTOF, RBBP4P3, RP11-532F6.2, JAZF1, STX7, TLR4, RP11-652G5.2,
DEFA8P, CXCR4, TSPO2, TRBV6-5, ARHGAP25, MYO1G, SPARC, GNRH1, TRIM10, RP11-365F18.1, NCF1C, RP4-756H11.5, RNF175, CTC-224D3.1, RP11-116B13.1, ITLN1, RP1-302G2.5, CD14, NPL, CD86, LY96, SERPINB9, RHAG, PCARE, COL21A1,
SNCA, ARPP21, MEIKIN, PRKAG3, GIMAP1, AC087650.1, FCGR3A, SPTA1, CAMP, CD180, TRBV19, HRH2, PILRA, DAB2, TRBV20-1, BHLHE22, FGD2, SOX17, GPR25, FGF17, RP11-252I14.2, RPL21P44, ARHGAP24, HMGCLL1, CLCN1,
TREML4, RP1-131F15.2, GZMA, MICD, TRIM15, TEK, CRYGN, RNF149, CCL26, ARHGAP30, PLSCR4, NKAIN2, CLEC4D, TRAT1, HNRNPA1P21, NAT8, YWHAEP5, SMCO1, NCF1, LY75, FAM124B, GPR150, RBMS1P1, AL672296.1, LYVE1,
TIGIT, HSPA8P15, ABC7-481722F1.1, UGT3A2, CTD-2228K2.2, FAM162B, LY6G6F, STK17B, MED28P8, HSPBAP1, NCR3, TREML3P, TREML1, TM4SF18, RP11-62H7.2, TECRL, CCR1, GYPA, MSR1, TPT1P5, GIMAP1-GIMAP5, BNIP3P11, FCER1G, LRRK2, SAMD9L,
MS4A7, AC010468.1, RP11-209A2.1, DEFA4, LAT2, PAQR9, CKMT2, HEY2, CX3CR1, SAMSN1, QPCT, ECSCR, IP6K3, DOK3, KCNK17, GPR171, CETN4P, OPN1SW, EBF1, RP4-814D15.2, RP3-418A9.3, ZEB2, GPR15, CMAHP, RBBP8P1,
ANK1, ASS1P1, XCL2, RP11-38C17.1, SPATA9, CRIP3, LAMA4, LTB, HECA, CCR6, LDB2, ACTL11P, SOFU1, ANGPT2, ACTBP8, AC055733.1, RCSD1, TBXAS1, CMYA5, MYOZ3, MCTP1, NCF1B, CLVS1, CD244, CCR5,
CD48, GFRA2, RP3-347M6.1, AC105052.1, ARHGAP15, PLN, MYOM2, PROK2, RGS18, RAB44, COL1A2, LTA, YBX1P4, NLRC4, DEFA1B, H4C12, EEF1B2P6, GYPC, GPR141, APOM, MMRN1, TLR2, RP11-320P11.1, CHI3L1, RPL10AP6,
NECAB1, PLEKHG1, PRRT4, COL8A1, C9orf153, RP1-199J3.5, CNPY4, HTR1B, DEFA3, DUSP26, PLCL2, MGST3, NCF2, DLX6, RHOQ, KLHL3, FRMD1, ADAM28, TIMP4, ANKRD61, KCTD12, STX11, HS3ST5, GTF2IRD1P1, PXT1,
ERVFRD-1, RP4-595K12.1, TMEM176A, RP11-251G23.2, TPK1, CCDC28A, VNN2, UNC5CL, MUSTN1, TAFA1, KEL, GLULP5, PF4, CCDC152, NT5DC4, MYL3, IL7R, IL15, APOBEC2, AC093698.1, AF186192.5, ATP6V1G2, CAPN11, DRC1, PDE7B
